gga-miR-206
Gallus gallus, miRDB v6.0

Method: targets predicted by MirTarget, scored from 50 to 100; a score above 80 is most likely real

Predicted targets, score 80 to 90 (120):
- EPHA8 (EPH receptor A8)
- WDR1 (WD repeat domain 1)
- CLOCK (clock circadian regulator)
- ZBTB41 (zinc finger and BTB domain containing 41)
- SEC62 (SEC62 homolog, preprotein translocation factor)
- LARP4 (La ribonucleoprotein domain family member 4)
- PPP4R3B (protein phosphatase 4 regulatory subunit 3B)
- ACTB (actin, beta)
- MNT (MAX network transcriptional repressor)
- ASXL3 (additional sex combs like 3, transcriptional regulator)
- SLC25A22 (solute carrier family 25 member 22)
- FNBP1L (formin binding protein 1 like)
- COL17A1 (collagen type XVII alpha 1 chain)
- FGFR3 (fibroblast growth factor receptor 3)
- SALL1 (spalt like transcription factor 1)
- NBEA (neurobeachin)
- CORO1C (coronin 1C)
- MEOX2 (mesenchyme homeobox 2)
- TWF1 (twinfilin actin binding protein 1)
- PISD (phosphatidylserine decarboxylase)
- UBE2H (ubiquitin conjugating enzyme E2 H)
- PIGM (phosphatidylinositol glycan anchor biosynthesis class M)
- SCML2 (Scm polycomb group protein like 2)
- SLC10A7 (solute carrier family 10 member 7)
- SMARCB1 (SWI/SNF related, matrix associated, actin dependent regulator of chromatin, subfamily b, member 1)
- SLC44A1 (solute carrier family 44 (choline transporter), member 1)
- ANP32E (acidic nuclear phosphoprotein 32 family member E)
- MXD1 (MAX dimerization protein 1)
- BCL7A (BAF chromatin remodeling complex subunit BCL7A)
- BCL11A (BCL11 transcription factor A)
- ELF1 (E74 like ETS transcription factor 1)
- PPM1G (protein phosphatase, Mg2+/Mn2+ dependent 1G)
- TBC1D24 (TBC1 domain family member 24)
- TMSB4X (thymosin beta 4X)
- ADARB2 (adenosine deaminase, RNA specific B2 (inactive))
- HIPK3 (homeodomain interacting protein kinase 3)
- SLC38A2 (solute carrier family 38 member 2)
- PGBD5 (piggyBac transposable element derived 5)
- MIPOL1 (mirror-image polydactyly 1)
- NUSAP1 (nucleolar and spindle associated protein 1)
- KLF4 (Kruppel like factor 4)
- SKIDA1 (SKI/DACH domain containing 1)
- TMEM254 (transmembrane protein 254)
- TTC7B (tetratricopeptide repeat domain 7B)
- ANKIB1 (ankyrin repeat and IBR domain containing 1)
- SEC63 (SEC63 homolog, protein translocation regulator)
- EDN1 (endothelin 1)
- PLCXD1 (phosphatidylinositol specific phospholipase C X domain containing 1)
- AZIN1 (antizyme inhibitor 1)
- GMFB (glia maturation factor beta)
- NFATC2 (nuclear factor of activated T-cells 2)
- PDPN (podoplanin)
- HMG20A (high mobility group 20A)
- NWD2 (NACHT and WD repeat domain containing 2)
- LRBA (LPS responsive beige-like anchor protein)
- SLC39A9 (solute carrier family 39 member 9)
- GPR17 (G protein-coupled receptor 17)
- FBXW7 (F-box and WD repeat domain containing 7)
- GPD2 (glycerol-3-phosphate dehydrogenase 2)
- NOL4L (nucleolar protein 4 like)
- CCDC85C (coiled-coil domain containing 85C)
- NEXMIF (neurite extension and migration factor)
- NRP1 (neuropilin 1)
- CD47 (CD47 molecule)
- ATP6V0E2 (ATPase H+ transporting V0 subunit e2)
- LCOR (ligand dependent nuclear receptor corepressor)
- FAM149B1 (family with sequence similarity 149 member B1)
- ZNF236 (zinc finger protein 236)
- SLC25A25 (solute carrier family 25 member 25)
- SYK (spleen associated tyrosine kinase)
- RPL35A (ribosomal protein L35a)
- ALG5 (ALG5 dolichyl-phosphate beta-glucosyltransferase)
- ADAMTS3 (ADAM metallopeptidase with thrombospondin type 1 motif 3)
- HSP90B1 (heat shock protein 90 beta family member 1)
- SLC39A10 (solute carrier family 39 member 10)
- EPHB6 (EPH receptor A7)
- C17orf78 (C17orf78 homolog)
- ABCC4 (ATP binding cassette subfamily C member 4)
- MTHFD2 (methylenetetrahydrofolate dehydrogenase (NADP+ dependent) 2, methenyltetrahydrofolate cyclohydrolase)
- RPS6KA2 (ribosomal protein S6 kinase A2)
- ANO1 (anoctamin 1)
- TSPAN4 (tetraspanin 4)
- GPX7 (glutathione peroxidase 7)
- MITD1 (microtubule interacting and trafficking domain containing 1)
- ACTN1 (actinin, alpha 1)
- ALKAL2 (ALK and LTK ligand 2)
- GRIN2A (glutamate ionotropic receptor NMDA type subunit 2A)
- NAB1 (NGFI-A binding protein 1)
- NEDD9 (neural precursor cell expressed, developmentally down-regulated 9)
- ABHD12 (abhydrolase domain containing 12)
- VAMP4 (vesicle associated membrane protein 4)
- NKD1 (naked cuticle homolog 1)
- SOX7 (SRY-box 7)
- SAPCD2 (suppressor APC domain containing 2)
- FAM126A (family with sequence similarity 126 member A)
- PDE7B (phosphodiesterase 7B)
- GNA14 (G protein subunit alpha 14)
- EHF (ETS homologous factor)
- DOCK5 (dedicator of cytokinesis 5)
- ACTA2 (actin, alpha 2, smooth muscle, aorta)
- PDE6D (phosphodiesterase 6D)
- PREX1 (phosphatidylinositol-3,4,5-trisphosphate dependent Rac exchange factor 1)
- GPATCH2 (G-patch domain containing 2)
- FEZF2 (FEZ family zinc finger 2)
- CDYL2 (chromodomain Y-like 2)
- CCDC93 (coiled-coil domain containing 93)
- MTF2 (metal response element binding transcription factor 2)
- KANK1 (KN motif and ankyrin repeat domains 1)
- MYNN (myoneurin)
- AOAH (acyloxyacyl hydrolase)
- HIVEP3 (HIVEP zinc finger 3)
- TBC1D15 (TBC1 domain family member 15)
- AAGAB (alpha- and gamma-adaptin binding protein)
- BMP6 (bone morphogenetic protein 6)
- ARFIP1 (ADP ribosylation factor interacting protein 1)
- LMOD3 (leiomodin 3)
- HNRNPU (heterogeneous nuclear ribonucleoprotein U)
- CPED1 (cadherin-like and PC-esterase domain containing 1)
- PICALM (phosphatidylinositol binding clathrin assembly protein)
- JCAD (junctional cadherin 5 associated)

Predicted targets, score 90 to 100 (90):
- GPR137C (G protein-coupled receptor 137C)
- TPM3 (tropomyosin 3)
- KIF2A (kinesin heavy chain member 2A)
- ANKDD1A (ankyrin repeat and death domain containing 1A)
- FAN1 (FANCD2/FANCI-associated nuclease 1)
- SERINC3 (serine incorporator 3)
- CDKL5 (cyclin dependent kinase like 5)
- KTN1 (kinectin 1)
- XPO6 (exportin 6)
- LOC101751545 (cyclin-dependent kinase inhibitor 1-like)
- PDE7A (phosphodiesterase 7A)
- STAM (signal transducing adaptor molecule)
- CREM (cAMP responsive element modulator)
- TRIM2 (tripartite motif containing 2)
- MYRIP (myosin VIIA and Rab interacting protein)
- THRB (thyroid hormone receptor beta)
- WDR48 (WD repeat domain 48)
- GDAP1L1 (ganglioside induced differentiation associated protein 1 like 1)
- TPPP (tubulin polymerization promoting protein)
- UTRN (utrophin)
- E2F5 (E2F transcription factor 5)
- FAM91A1 (family with sequence similarity 91 member A1)
- MSANTD2 (Myb/SANT DNA binding domain containing 2)
- BTAF1 (B-TFIID TATA-box binding protein associated factor 1)
- RIT2 (Ras like without CAAX 2)
- GALNTL6 (polypeptide N-acetylgalactosaminyltransferase-like 6)
- DDX5 (DEAD-box helicase 5)
- CPEB1 (cytoplasmic polyadenylation element binding protein 1)
- NCOA7 (nuclear receptor coactivator 7)
- PIK3C2A (phosphatidylinositol-4-phosphate 3-kinase catalytic subunit type 2 alpha)
- KLHL11 (kelch like family member 11)
- ZNF326 (zinc finger protein 326)
- TMCC1 (transmembrane and coiled-coil domain family 1)
- YWHAZ (tyrosine 3-monooxygenase/tryptophan 5-monooxygenase activation protein zeta)
- BDNF (brain derived neurotrophic factor)
- SLC4A10 (solute carrier family 4 member 10)
- SNAI2 (snail family transcriptional repressor 2)
- EIF2AK3 (eukaryotic translation initiation factor 2 alpha kinase 3)
- SPRED1 (sprouty related EVH1 domain containing 1)
- MON2 (MON2 homolog, regulator of endosome-to-Golgi trafficking)
- PDIK1L (PDLIM1 interacting kinase 1 like)
- USP33 (ubiquitin specific peptidase 33)
- SH3PXD2B (SH3 and PX domains 2B)
- YWHAB (tyrosine 3-monooxygenase/tryptophan 5-monooxygenase activation protein beta)
- AKAP11 (A-kinase anchoring protein 11)
- FNIP2 (folliculin interacting protein 2)
- VGLL4 (vestigial like family member 4)
- CABLES1 (Cdk5 and Abl enzyme substrate 1)
- JOSD1 (Josephin domain containing 1)
- MMD (monocyte to macrophage differentiation associated)
- MSMO1 (methylsterol monooxygenase 1)
- GSTT1 (glutathione S-transferase theta 1)
- SNX2 (sorting nexin 2)
- EVC (EvC ciliary complex subunit 1)
- GAS7 (growth arrest specific 7)
- MGST1 (microsomal glutathione S-transferase 1)
- BNIP1 (BCL2 interacting protein 1)
- RAB5A (RAB5A, member RAS oncogene family)
- RBM33 (RNA binding motif protein 33)
- PDCD10 (programmed cell death 10)
- TMEM243 (transmembrane protein 243)
- CLTC (clathrin heavy chain)
- CLCN1 (chloride voltage-gated channel 1)
- EIF1AX (eukaryotic translation initiation factor 1AX)
- SNX4 (sorting nexin 4)
- GNPDA2 (glucosamine-6-phosphate deaminase 2)
- PGRMC1 (progesterone receptor membrane component 1)
- ETS1 (v-ets avian erythroblastosis virus E26 oncogene homolog 1)
- ADPGK (ADP dependent glucokinase)
- WHSC1 (Wolf-Hirschhorn syndrome candidate 1)
- DACT2 (dishevelled binding antagonist of beta catenin 2)
- PTPRG (protein tyrosine phosphatase, receptor type G)
- MAP3K15 (mitogen-activated protein kinase kinase kinase 15)
- NAMPTP1 (nicotinamide phosphoribosyltransferase pseudogene 1)
- EIF4E (eukaryotic translation initiation factor 4E)
- AP3D1 (adaptor related protein complex 3 delta 1 subunit)
- GLCCI1 (glucocorticoid induced 1)
- ZNRF2 (zinc and ring finger 2)
- SAMD8 (sterile alpha motif domain containing 8)
- CLCN3 (chloride voltage-gated channel 3)
- PLPPR4 (phospholipid phosphatase related 4)
- NFATC3 (nuclear factor of activated T-cells 3)
- FRS2 (fibroblast growth factor receptor substrate 2)
- GUCY1A2 (guanylate cyclase 1 soluble subunit alpha 2)
- MPDZ (multiple PDZ domain protein)
- IP6K2 (inositol hexakisphosphate kinase 2)
- DLG1 (discs large MAGUK scaffold protein 1)
- HIGD1C (HIG1 hypoxia inducible domain family member 1C)
- RARB (retinoic acid receptor beta)
- THAP12 (THAP domain containing 12)

Transcript models since retired from RefSeq, score 80 or more (115):
XM_015283741 XM_015286808 XM_015291484 XM_015298053 XM_015288658 XM_015292590 XM_015283860 XM_015284307 XM_421038 XM_015276328 XM_015295993 XM_015298054 XM_015289828 XM_015283742 XM_015293482 XM_015293471 XM_015281265 XM_004943322 XM_015290719 XM_015286702 XM_015286694 XM_015284306 XM_015291472 XM_015285680 XM_004945308
XM_015287339 XM_015298051 XM_015286154 XM_419777 XM_004943633 XM_421732 XM_015291482 XM_015292936 XM_015292214 XM_015296712 XM_015286003 XM_015284308 XM_015297573 XM_004935194 XM_015295220 XM_015295253 XM_015290892 XM_015291483 XM_015286703 XM_015281325 XM_015277070 XM_015288544 XM_015290146 XM_015291610 XM_015291612
XM_015277530 XM_015290135 XM_015280110 XM_015285997 XM_015286809 XM_015296703 XM_015282415 XM_015296708 XM_004947065 XM_015276330 XM_015286152 XM_015285272 XM_015285679 XM_004935074 XM_015287620 XM_015291475 XM_015293158 XM_015275131 XM_015294745 XM_015296705 XM_015295215 XM_015293476 XM_004944723 XM_015285681 XM_015286699
XM_015294744 XM_015280438 XM_015286007 XM_004947066 XM_015292089 XM_015279443 XM_015281400 XM_004947068 XM_015291480 XM_015286004 XM_015276326 XM_015281326 XM_015280113 XM_004943321 XM_004947063 XM_015291611 XM_015291478 XM_015281323 XM_004947064 XM_015283465 XM_004936566 XM_004935191 XM_015292589 XM_015291481 XM_015291479
XM_015296702 XM_004943320 XM_015286151 XM_015291476 XM_015277523 XM_015291613 XM_015286149 XM_015294701 XM_015291474 XM_015287619 XM_004949394 XM_015293473 XM_004947062 XM_015291477 XM_015293116
